# dilated cardiomyopathy 1FF

Organism: Rattus norvegicus
Source: Alliance of Genome Resources disease annotations
Evidence codes: IEA electronic annotation

A dilated cardiomyopathy that has material basis in mutation in the TNNI3 gene on chromosome 19q13.42.

Associated genes (1):
- Tnni3 (troponin I3, cardiac type): implicated via orthology, IEA based on TNNI3 (Hsa)

Identifier: DOID:0110459
Synonyms: CMD1FF
Parent terms: is a monogenic disease; is a dilated cardiomyopathy
